Organism: Homo sapiens
Source: MSigDB 2026.2.Hs, GO biological process

Members (24):
- ADM (adrenomedullin)
- ADM2 (adrenomedullin 2)
- ADM5 (adrenomedullin 5 (putative))
- ADRB1 (adrenoceptor beta 1)
- ATP2A2 (ATPase sarcoplasmic/endoplasmic reticulum Ca2+ transporting 2)
- AVPR1A (arginine vasopressin receptor 1A)
- EDN1 (endothelin 1)
- EDN2 (endothelin 2)
- EDN3 (endothelin 3)
- GCH1 (GTP cyclohydrolase 1)
- HRC (histidine rich calcium binding protein)
- KCNQ1 (potassium voltage-gated channel subfamily Q member 1)
- MIR1-1 (microRNA 1-1)
- NMU (neuromedin U)
- NPPA (natriuretic peptide A)
- PDE4D (phosphodiesterase 4D)
- PTPN1 (protein tyrosine phosphatase non-receptor type 1)
- RGS4 (regulator of G protein signaling 4)
- RYR2 (ryanodine receptor 2)
- SCN3B (sodium voltage-gated channel beta subunit 3)
- SLC1A1 (solute carrier family 1 member 1)
- TACR3 (tachykinin receptor 3)
- TPM1 (tropomyosin 1)
- TRPM4 (transient receptor potential cation channel subfamily M member 4)

Set: GOBP_POSITIVE_REGULATION_OF_HEART_RATE
positive regulation of heart rate
Exact source: GO:0010460
